pH-gated monoatomic ion channel activity
Bos taurus, Gene Ontology annotations

Enables the transmembrane transfer of an inorganic ion by a channel that opens in response to a change in proton concentration (pH).

Identifier: GO:0160128
Synonyms: proton-gated ion channel activity
Parent terms: is a ligand-gated monoatomic ion channel activity
Child terms with annotated genes: pH-gated chloride channel activity (1); pH-gated sodium channel activity (2)
Aspect: molecular function
Evidence codes: IBA biological aspect of ancestor; IEA electronic annotation

Genes annotated directly (1):
- ZACN (zinc activated ion channel): enables, IBA; IEA

Genes annotated directly: enables, IEA (4):
- ASIC1 (acid sensing ion channel subunit 1)
- ASIC3 (acid sensing ion channel subunit 3)
- PKD1L3 (polycystin 1 like 3, transient receptor potential channel interacting)
- PKD2L1 (polycystin 2 like 1, transient receptor potential cation channel)

Further genes annotated to more specific terms (2):
ASIC2, PACC1
